# glycine transport

Organism: Homo sapiens
Source: Harmonizome dataset GO Biological Process Annotations
Set type: biological process
Association: gene-biological process associations from curated gene annotations
Measurement: association by literature curation

The directed movement of glycine, aminoethanoic acid, into, out of or within a cell, or between cells, by means of some agent such as a transporter or pore. (Gene Ontology, GO_0015816)

Genes (9):
SLC32A1 SLC36A1 SLC36A2 SLC36A3 SLC38A5 SLC6A17 SLC6A20 SLC6A5 SLC6A9

Link: http://amigo.geneontology.org/amigo/term/GO:0015816
